NG-25
Homo sapiens, DSigDB

Evidence: kinase inhibitor profiling, MRC panel

Targets (29):
- ABL1 (ABL proto-oncogene 1, non-receptor tyrosine kinase): 4.0% of control activity at 1.00uM; 1.0% of control activity at 10.00uM
- CAMK1 (calcium/calmodulin dependent protein kinase I): 4.0% of control activity at 10.00uM
- CSK (C-terminal Src kinase): 15.0% of control activity at 1.00uM; 8.0% of control activity at 10.00uM
- EPHA2 (EPH receptor A2): 14.0% of control activity at 10.00uM
- EPHA4 (EPH receptor A4): 8.0% of control activity at 10.00uM
- EPHB2 (EPH receptor B2): 3.0% of control activity at 10.00uM
- EPHB3 (EPH receptor B3): 8.0% of control activity at 10.00uM
- FGFR1 (fibroblast growth factor receptor 1): 8.0% of control activity at 10.00uM
- FLT1 (fms related receptor tyrosine kinase 1): 15.0% of control activity at 1.00uM; 3.0% of control activity at 10.00uM
- HIPK2 (homeodomain interacting protein kinase 2): 13.0% of control activity at 10.00uM
- IGF1R (insulin like growth factor 1 receptor): 6.0% of control activity at 10.00uM
- LCK (LCK proto-oncogene, Src family tyrosine kinase): 13.0% of control activity at 0.10uM; 1.0% of control activity at 1.00uM; 6.0% of control activity at 10.00uM
- MAP3K11 (mitogen-activated protein kinase kinase kinase 11): 9.0% of control activity at 10.00uM
- MAP3K7 (mitogen-activated protein kinase kinase kinase 7): 11.0% of control activity at 0.10uM; 7.0% of control activity at 1.00uM; 4.0% of control activity at 10.00uM
- MAP4K2 (mitogen-activated protein kinase kinase kinase kinase 2): 12.0% of control activity at 1.00uM; 9.0% of control activity at 10.00uM
- MAPK11 (mitogen-activated protein kinase 11): 9.0% of control activity at 10.00uM
- MAPK12 (mitogen-activated protein kinase 12): 11.0% of control activity at 10.00uM
- MAPK13 (mitogen-activated protein kinase 13): 7.0% of control activity at 10.00uM
- MAPK14 (mitogen-activated protein kinase 14): 3.0% of control activity at 1.00uM; 3.0% of control activity at 10.00uM
- MAPK8 (mitogen-activated protein kinase 8): 14.0% of control activity at 10.00uM
- MAPK9 (mitogen-activated protein kinase 9): 5.0% of control activity at 10.00uM
- MINK1 (misshapen like kinase 1): 11.0% of control activity at 1.00uM; 5.0% of control activity at 10.00uM
- OXSR1 (oxidative stress responsive kinase 1): 11.0% of control activity at 1.00uM; 2.0% of control activity at 10.00uM
- PTK6 (protein tyrosine kinase 6): 7.0% of control activity at 10.00uM
- RIPK2 (receptor interacting serine/threonine kinase 2): 14.0% of control activity at 10.00uM
- RPS6KB1 (ribosomal protein S6 kinase B1): 13.0% of control activity at 10.00uM
- SRC (SRC proto-oncogene, non-receptor tyrosine kinase): 10.0% of control activity at 1.00uM; 3.0% of control activity at 10.00uM
- SYK (spleen associated tyrosine kinase): 12.0% of control activity at 10.00uM
- YES1 (YES proto-oncogene 1, Src family tyrosine kinase): 10.0% of control activity at 1.00uM; 11.0% of control activity at 10.00uM
